Organism: Rattus norvegicus
Source: Alliance of Genome Resources disease annotations
Evidence codes: IEA electronic annotation

Associated genes (1):
- Mlh1 (mutL homolog 1): implicated via orthology, IEA based on MLH1 (Hsa), MLH1 (Sce)

Further genes annotated to more specific terms (2):
Msh2, Fhit

Disease: hereditary nonpolyposis colorectal cancer type 2
A Lynch syndrome that has material basis in heterozygous mutation in the MLH1 gene on chromosome 3p22.2.
Identifier: DOID:0070274
Synonyms: COCA2; familial nonpolyposis colon cancer type 2; FCC2; HNPCC2
Parent terms: is a Lynch syndrome
Child terms with annotated genes: Muir-Torre syndrome (3)
